Organism: Mus musculus
Source: Mouse Genome Informatics, Mammalian Phenotype annotations of single-gene genotypes

Genes whose perturbation gives this phenotype (34):
- 1700067K01Rik (RIKEN cDNA 1700067K01 gene): 1700067K01Rik<tm2a(KOMP)Wtsi>/1700067K01Rik<tm2a(KOMP)Wtsi>
- Actn4 (actinin alpha 4): Actn4<tm1a(EUCOMM)Wtsi>/Actn4<tm1a(EUCOMM)Wtsi>
- Adamts3 (ADAM metallopeptidase with thrombospondin type 1 motif 3): Adamts3<tm1b(KOMP)Wtsi>/Adamts3<tm1b(KOMP)Wtsi>
- Adcy9 (adenylate cyclase 9): Adcy9<tm1b(EUCOMM)Wtsi>/Adcy9<tm1b(EUCOMM)Wtsi>
- Anks6 (ankyrin repeat and sterile alpha motif domain containing 6): Anks6<tm1b(KOMP)Wtsi>/Anks6<tm1b(KOMP)Wtsi>
- Atp11a (ATPase, class VI, type 11A): Atp11a<tm1a(KOMP)Wtsi>/Atp11a<tm1a(KOMP)Wtsi>
- B9d2 (B9 protein domain 2): B9d2<tm1a(EUCOMM)Wtsi>/B9d2<tm1a(EUCOMM)Wtsi>
- Cbx6 (chromobox 6): Cbx6<tm1a(EUCOMM)Wtsi>/Cbx6<tm1a(EUCOMM)Wtsi>
- Cfap53 (cilia and flagella associated protein 53): Cfap53<em1(IMPC)Wtsi>/Cfap53<em1(IMPC)Wtsi>
- Chst11 (carbohydrate sulfotransferase 11): Chst11<tm1a(KOMP)Wtsi>/Chst11<tm1a(KOMP)Wtsi>
- Cirsr (corepressor of RBPJ and splicing regulator): Cir1<tm3a(KOMP)Wtsi>/Cir1<tm3a(KOMP)Wtsi>
- Cmip (c-Maf inducing protein): Cmip<tm1a(EUCOMM)Wtsi>/Cmip<tm1a(EUCOMM)Wtsi>
- Cpt2 (carnitine palmitoyltransferase 2): Cpt2<tm1b(KOMP)Wtsi>/Cpt2<tm1b(KOMP)Wtsi>
- Dlg1 (discs large MAGUK scaffold protein 1): Dlg1<tm1Taki>/Dlg1<tm1Taki> PMID:17435047
- Ehbp1l1 (EH domain binding protein 1-like 1): Ehbp1l1<tm1a(EUCOMM)Wtsi>/Ehbp1l1<tm1a(EUCOMM)Wtsi>
- H13 (histocompatibility 13): H13<tm1b(KOMP)Wtsi>/H13<tm1b(KOMP)Wtsi>
- Kifbp (kinesin family binding protein): Kifbp<tm1a(KOMP)Wtsi>/Kifbp<tm1a(KOMP)Wtsi>
- Lamc1 (laminin, gamma 1): Lamc1<tm1Umr>/Lamc1<tm1Umr> PMID:12015298
- Ltap1 (lipid transport auxiliary protein 1): 4933434E20Rik<tm1a(EUCOMM)Wtsi>/4933434E20Rik<tm1a(EUCOMM)Wtsi>
- Morc2a (microrchidia 2A): Morc2a<em1(IMPC)Wtsi>/Morc2a<em1(IMPC)Wtsi>
- Myo9a (myosin IXa): Myo9a<tm1b(EUCOMM)Wtsi>/Myo9a<tm1b(EUCOMM)Wtsi>
- Npat (nuclear protein in the AT region): Npat<tm1b(EUCOMM)Wtsi>/Npat<tm1b(EUCOMM)Wtsi>
- Nxn (nucleoredoxin): Nxn<tm1b(EUCOMM)Wtsi>/Nxn<tm1b(EUCOMM)Wtsi>
- Pax8 (paired box 8): Pax8<tm1Pgr>/Pax8<tm1Pgr> PMID:17082261
- Pdzk1 (PDZ domain containing 1): Pdzk1<tm2b(EUCOMM)Wtsi>/Pdzk1<tm2b(EUCOMM)Wtsi>
- Rala (Ras like proto-oncogene A): Rala<tm1a(EUCOMM)Wtsi>/Rala<tm1a(EUCOMM)Wtsi>
- Sh3pxd2a (SH3 and PX domains 2A): Sh3pxd2a<tm1b(EUCOMM)Wtsi>/Sh3pxd2a<tm1b(EUCOMM)Wtsi>
- Slc25a20 (solute carrier family 25 (mitochondrial carnitine/acylcarnitine translocase), member 20): Slc25a20<tm1a(EUCOMM)Wtsi>/Slc25a20<tm1a(EUCOMM)Wtsi>
- Tcf7l2 (transcription factor 7 like 2, T cell specific, HMG box): Tcf7l2<tm1a(EUCOMM)Wtsi>/Tcf7l2<tm1a(EUCOMM)Wtsi>
- Tent5c (terminal nucleotidyltransferase 5C): Tent5c<tm1b(KOMP)Wtsi>/Tent5c<tm1b(KOMP)Wtsi>
- Traf6 (TNF receptor-associated factor 6): Traf6<tm2a(EUCOMM)Wtsi>/Traf6<tm2a(EUCOMM)Wtsi>
- Wnt7a (WNT family member 7A): Wnt7a<px>/Wnt7a<px>; Wnt7a<tm1Amc>/Wnt7a<tm1Amc> PMID:21490063
- Wnt9b (WNT family member 9B): Wnt9b<tm1.1Amc>/Wnt9b<tm1.1Amc> PMID:16054034
- Xpnpep1 (X-prolyl aminopeptidase (aminopeptidase P) 1, soluble): Xpnpep1<tm1a(KOMP)Wtsi>/Xpnpep1<tm1a(KOMP)Wtsi>

Further genes annotated to more specific terms (13):
Greb1l Lhfpl2 Brd2 Auts2 Crim1 Rpgrip1l Emx2 Zmynd11 Amhr2 Pax2 Flvcr2 Gas2l2 Wnt4

Phenotype: abnormal Mullerian duct morphology
any structural anomaly of the transient embryonic drainage tubes of the embryonic kidney (mesonephric tubules) that empty into the cloaca and in the female develop into the oviducts, uterus, and vagina
Identifier: MP:0003826
Synonyms: abnormal Muller duct morphology; abnormal paramesonephric duct
Parent terms: is a abnormal mesonephros morphology
Child terms with annotated genes: absent Mullerian ducts (5); Mullerian duct degeneration (1); rudimentary Mullerian ducts (1); failure of Mullerian duct regression (2); abnormal Mullerian duct topology (14)
